Disease: hypertrichotic osteochondrodysplasia Cantu type
Species: Danio rerio
Database: Alliance of Genome Resources disease annotations
Description: An osteochondrodysplasia that is characterized by congenital hypertrichosis, neonatal macrosomia, and cardiomegaly.
Identifier: DOID:0060569
Synonyms: Cantu syndrome; hypertrichosis-osteochondrodysplasia-cardiomegaly syndrome; hypertrichotic osteochondrodysplasia
Parent terms: is a osteochondrodysplasia; is a hypertrichosis; is a Cardiomegaly
Evidence codes: IEA electronic annotation; TAS traceable author statement

Associated genes (2):
- kcnj8 (potassium inwardly rectifying channel subfamily J member 8): implicated, TAS (hu11872) PMID:30355756 | implicated via orthology, IEA based on Kcnj8 (Mmu)
- abcc9 (ATP binding cassette subfamily C member 9): implicated, TAS (hu11838) PMID:30355756; TAS (hu11838) PMID:40399303 | implicated via orthology, IEA based on ABCC9 (Hsa), Abcc9 (Mmu)
